Organism: Gallus gallus
Source: Gene Ontology annotations
Aspect: biological process
Evidence codes: IEA electronic annotation; ISS sequence or structural similarity

Genes annotated directly (1):
- YBX1 (Y-box binding protein 1): involved in, IEA; ISS

Further genes annotated to more specific terms (3):
SSB TOMM20 XPOT

GO term: tRNA transport
The directed movement of tRNA, transfer ribonucleic acid, into, out of or within a cell, or between cells, by means of some agent such as a transporter or pore.
Identifier: GO:0051031
Parent terms: is a RNA transport
Child terms with annotated genes: tRNA export from nucleus (2); tRNA import into mitochondrion (1)
